# multiple nuclei oocyte

Organism: Caenorhabditis elegans
Source: WormBase phenotype annotations

Haploid female germ cells (oocytes) contain more than one nucleus.

Genes whose perturbation gives this phenotype (68):
- E03H4.8 (COPA/B second beta-propeller domain-containing protein): (RNAi) WBPaper00038381
- rab-1 (RAB family): (RNAi) WBPaper00038381
- ptc-1 (Protein patched homolog 1;SSD domain-containing protein): (RNAi) WBPaper00038381; (RNAi) WBPaper00004265
- rho-1 (Ras-like GTP-binding protein rhoA): (RNAi) WBPaper00038381
- F49C12.12 (DUF1648 domain-containing protein;Ribonuclease kappa): (RNAi) WBPaper00038381
- osgn-1 (FAD/NAD(P)-binding domain-containing protein;Oxidative stress induced growth inhibitor homolog osgn-1;Pyr_redox_2 domain-containing protein): (RNAi) WBPaper00038381
- dyn-1 (Dynamin): (RNAi) WBPaper00038381
- ani-2 (Anillin-like protein 2): (RNAi) WBPaper00038381
- vha-4 (V-type proton ATPase 21 kDa proteolipid subunit c''): (RNAi) WBPaper00038381
- Y32G9B.1 (DUF148 domain-containing protein;Ntox28 domain-containing protein;STI1 domain-containing protein): (RNAi) WBPaper00038381
- sec-24.1 (Protein transport protein Sec24C): (RNAi) WBPaper00038381
- ran-1 (GTP-binding nuclear protein ran-1): (RNAi) WBPaper00038381
- tbg-1 (Tubulin gamma chain): (RNAi) WBPaper00038381
- ostd-1 (Dolichyl-diphosphooligosaccharide--protein glycosyltransferase subunit 2): (RNAi) WBPaper00038381
- F29C6.1 (Glutaredoxin domain-containing protein;TCTP domain-containing protein): (RNAi) WBPaper00038381
- sec-23 (Protein transport protein SEC23): (RNAi) WBPaper00038381
- copa-1 (Coatomer subunit alpha): (RNAi) WBPaper00038381
- rga-3 (Rho-GAP domain-containing protein): (RNAi) WBPaper00038381
- atln-1 (GB1/RHD3-type G domain-containing protein): (RNAi) WBPaper00038381
- unc-45 (UNC-45/Cro1/She4 central domain-containing protein): (RNAi) WBPaper00038381
- rpt-3 (putative 26S proteasome regulatory subunit 6B): (RNAi) WBPaper00038381
- tba-1 (Tubulin alpha chain): (RNAi) WBPaper00038381
- copz-1 (putative coatomer subunit zeta): (RNAi) WBPaper00038381
- lmn-1 (Lamin-1): (RNAi) WBPaper00038381
- nmy-2 (Myosin-11): (RNAi) WBPaper00038381
- cct-6 (T-complex protein 1 subunit zeta): (RNAi) WBPaper00038381
- rpt-4 (putative 26S proteasome regulatory subunit 10B): (RNAi) WBPaper00038381
- lin-41 (Protein lin-41): (RNAi) WBPaper00038381
- copb-2 (putative coatomer subunit beta'): (RNAi) WBPaper00038381
- rab-11.1 (Ras-related protein rab-11.1): (RNAi) WBPaper00038381
- srpa-68 (Signal recognition particle subunit SRP68): (RNAi) WBPaper00038381
- snr-1 (Small nuclear ribonucleoprotein Sm D3): (RNAi) WBPaper00038381
- sna-3 (NADAR domain-containing protein): (RNAi) WBPaper00038381
- npp-10 (Nuclear pore complex protein Nup98): (RNAi) WBPaper00038381
- cyk-4 (Rac GTPase-activating protein 1): (RNAi) WBPaper00038381
- hmgs-1 (Hydroxymethylglutaryl-CoA synthase): (RNAi) WBPaper00038381
- rab-8 (Ras-related protein Rab-8A): (RNAi) WBPaper00038381
- act-4 (Actin;Actin-4): (RNAi) WBPaper00038381
- hsp-1 (Heat shock protein hsp-1): (RNAi) WBPaper00038381
- nmt-1 (Glycylpeptide N-tetradecanoyltransferase;putative glycylpeptide N-tetradecanoyltransferase): (RNAi) WBPaper00038381
- csn-6 (COP9 signalosome complex subunit 6): (RNAi) WBPaper00038381
- cct-5 (T-complex protein 1 subunit epsilon): (RNAi) WBPaper00038381
- noca-1 (Non-centrosomal microtubule array protein 1): (RNAi) WBPaper00038381
- wee-1.3 (Membrane-associated tyrosine- and threonine-specific cdc2-inhibitory kinase wee-1.3): (RNAi) WBPaper00038381
- dhc-1 (Dynein heavy chain, cytoplasmic): (RNAi) WBPaper00034764; (RNAi) WBPaper00038381
- snr-6 (putative small nuclear ribonucleoprotein E): (RNAi) WBPaper00038381
- copd-1 (putative coatomer subunit delta): (RNAi) WBPaper00038381
- dlc-1 (Dynein light chain 1, cytoplasmic): (RNAi) WBPaper00038381
- copb-1 (Coatomer subunit beta): (RNAi) WBPaper00038381
- hmgr-1 (3-hydroxy-3-methylglutaryl coenzyme A reductase): (RNAi) WBPaper00038381
- vha-1 (V-type proton ATPase 16 kDa proteolipid subunit c 1): (RNAi) WBPaper00038381
- ect-2 (Protein ECT2): (RNAi) WBPaper00038381
- noah-2 (PAN domain protein): (RNAi) WBPaper00038381
- szy-4 (Suppressor of ZYg-1): (RNAi) WBPaper00038381
- act-5 (Actin): (RNAi) WBPaper00038381
- cap-1 (F-actin-capping protein subunit alpha): (RNAi) WBPaper00038381
- arf-5 (ADP-ribosylation factor): (RNAi) WBPaper00038381
- arf-1 (ADP-ribosylation factor 1-like 2): (RNAi) WBPaper00038381
- F21D5.7 (Signal recognition particle 54 kDa protein): (RNAi) WBPaper00038381
- sec-12 (WD_REPEATS_REGION domain-containing protein): (RNAi) WBPaper00038381
- snap-1 (Alpha-soluble NSF attachment protein;C2H2-type domain-containing protein): (RNAi) WBPaper00038381
- snap-29 (Soluble NSF attachment protein 29): (RNAi) WBPaper00038381
- nsf-1 (Vesicle-fusing ATPase): (RNAi) WBPaper00038381
- sar-1 (Small COPII coat GTPase SAR1): (RNAi) WBPaper00038381
- paa-1 (putative serine/threonine-protein phosphatase PP2A regulatory subunit): (RNAi) WBPaper00038381
- tomm-40 (Mitochondrial import receptor subunit TOM40 homolog): (RNAi) WBPaper00038381
- oops-1 (OOcyte Partner of Spe-11 (oops-1)): (RNAi) WBPaper00038381
- pcf-11 (CID domain-containing protein;Polyadenylation and cleavage factor homolog 11): (RNAi) WBPaper00038381

Identifier: WBPhenotype:0001955
Parent terms: is a oogenesis variant; is a oocyte morphology variant; is a multiple nuclei
